Phenotype: cell size: increased (part 1 of 2)
Species: Saccharomyces cerevisiae S288C
Database: Saccharomyces Genome Database phenotype annotations
Description: The size of the cell.
Child terms with annotated genes: cell size: increased (ethanol) (1)

Genes whose perturbation gives this phenotype (359):
- CLB2: null, classical genetics PMID:1849457; null, classical genetics PMID:1387566; null, systematic mutation set, mutant is among the largest 5% of haploid deletion strains PMID:12089449; 1 more
- YBR134W: null, homozygous diploid, systematic mutation set, saturated glucose culture PMID:12477387
- DEP1: unspecified, classical genetics, dep1 cells 40% larger in late stationary phase PMID:8056324
- NCL1: null, systematic mutation set, mutant is among the largest 5% of haploid deletion strains PMID:12089449
- HAP1: overexpression, classical genetics, slight increase in the size of overexpressing cells PMID:29468124
- SPC98: null, heterozygous diploid, systematic mutation set, mutant is among the largest 5% of heterozygous diploid deletion strains PMID:12089449; overexpression, classical genetics, see Table S7 for more details PMID:16455487
- PPH3: null, systematic mutation set, mutant is among the largest 5% of haploid deletion strains PMID:12089449
- YJR018W: null, systematic mutation set, mutant is among the largest 5% of haploid deletion strains PMID:12089449
- BCK2: null, systematic mutation set, mutant is among the largest 5% of haploid deletion strains PMID:12089449; null, homozygous diploid, systematic mutation set, saturated glucose culture PMID:12477387; null, homozygous diploid, log-phase average mean cell size; 110 +/- 5 fl (vs. 92 +/- 1 fl for wild-type); also larger in nonpr PMID:18493058
- LOA1: null, systematic mutation set, mutant is among the largest 5% of haploid deletion strains PMID:12089449; null, classical genetics PMID:22090344
- TKL2 (transketolase TKL2): null, classical genetics, YPD PMID:32129706
- KAR1: overexpression, classical genetics, see Table S7 for more details PMID:16455487
- POA1: null, systematic mutation set, mutant is among the largest 5% of haploid deletion strains PMID:12089449
- YJL086C: null, heterozygous diploid, systematic mutation set, mutant is among the largest 5% of heterozygous diploid deletion strains PMID:12089449
- SEC66: null, systematic mutation set, mutant is among the largest 5% of haploid deletion strains PMID:12089449
- SST2: null, systematic mutation set, mutant is among the largest 5% of haploid deletion strains PMID:12089449
- MNN10: null, systematic mutation set, mutant is among the largest 5% of haploid deletion strains PMID:12089449
- PPH21: overexpression, classical genetics, see Table S7 for more details PMID:16455487
- YGL214W: null, systematic mutation set, mutant is among the largest 5% of haploid deletion strains PMID:12089449
- APQ12: null, systematic mutation set, mutant is among the largest 5% of haploid deletion strains PMID:12089449
- CTK2: null, systematic mutation set, mutant is among the largest 5% of haploid deletion strains PMID:12089449
- GCR1: null, classical genetics, presence of repressing sugars PMID:17124610
- TAF14: null, systematic mutation set, mutant is among the largest 5% of haploid deletion strains PMID:12089449; null, homozygous diploid, systematic mutation set, saturated glucose culture, dose-dependent PMID:12477387
- EAP1: null, systematic mutation set, mutant is among the largest 5% of haploid deletion strains PMID:12089449
- CTF4: null, classical genetics PMID:1448101; null, systematic mutation set, mutant is among the largest 5% of haploid deletion strains PMID:12089449
- CLB5: null, classical genetics, 20% increase in cell volume PMID:1387626; overexpression, classical genetics, see Table S7 for more details PMID:16455487
- PAP2: null, homozygous diploid, large-scale survey, large cell size; moderate defect PMID:11452010; null, systematic mutation set, mutant is among the largest 5% of haploid deletion strains PMID:12089449
- HNT3: null, systematic mutation set, mutant is among the largest 5% of haploid deletion strains PMID:12089449
- SRB5: null, systematic mutation set, mutant is among the largest 5% of haploid deletion strains PMID:12089449
- PFY1 (profilin): null, classical genetics PMID:2404021
- EMW1: conditional, classical genetics, permissive temperature (25°C), increased size and 25 deg C and 37 deg C PMID:21273246
- POP2: null, systematic mutation set, mutant is among the largest 5% of haploid deletion strains PMID:12089449; null, homozygous diploid, systematic mutation set, saturated glucose culture PMID:12477387
- ADK1: null, systematic mutation set, mutant is among the largest 5% of haploid deletion strains PMID:12089449
- RSP5: null, heterozygous diploid, systematic mutation set, mutant is among the largest 5% of heterozygous diploid deletion strains PMID:12089449
- TVS1: null, systematic mutation set, mutant is among the largest 5% of haploid deletion strains PMID:12089449
- SLX8: null, systematic mutation set, mutant is among the largest 5% of haploid deletion strains PMID:12089449
- RRT12: null, systematic mutation set, mutant is among the largest 5% of haploid deletion strains PMID:12089449
- KGD1: null, systematic mutation set, mutant is among the largest 5% of haploid deletion strains PMID:12089449
- HCM1: null, systematic mutation set, mutant is among the largest 5% of haploid deletion strains PMID:12089449
- MOT2: null, systematic mutation set, mutant is among the largest 5% of haploid deletion strains PMID:12089449
- BRE1: null, systematic mutation set, mutant is among the largest 5% of haploid deletion strains PMID:12089449
- SCP160: null, systematic mutation set, mutant is among the largest 5% of haploid deletion strains PMID:12089449; null, homozygous diploid, systematic mutation set, saturated glucose culture, dose-dependent PMID:12477387
- RPN12: null, heterozygous diploid, systematic mutation set, mutant is among the largest 5% of heterozygous diploid deletion strains PMID:12089449
- YBR277C: null, systematic mutation set, mutant is among the largest 5% of haploid deletion strains PMID:12089449
- TEF2: overexpression, classical genetics, cells are large and rounded PMID:11290701
- HMG1: null, classical genetics, reduction in cell cycle observed in wt cells and the HMG2 null mutant after treatment with simvastat PMID:37065823
- URE2: null, systematic mutation set, mutant is among the largest 5% of haploid deletion strains PMID:12089449
- MSN5: null, homozygous diploid, systematic mutation set, saturated glucose culture, dose-dependent PMID:12477387
- SHP1 (protein phosphatase regulator SHP1): null, systematic mutation set, mutant is among the largest 5% of haploid deletion strains PMID:12089449
- ATG17: null, systematic mutation set, mutant is among the largest 5% of haploid deletion strains PMID:12089449
- NPP1 (nucleotide diphosphatase/phosphodiesterase NPP1): null, systematic mutation set, mutant is among the largest 5% of haploid deletion strains PMID:12089449
- PHO3: null, classical genetics PMID:18680912
- CDC4: conditional, classical genetics, elevated temperature (36°C), cell volume increased ~3X PMID:6371018
- TIR3: null, systematic mutation set, mutant is among the largest 5% of haploid deletion strains PMID:12089449
- SAC3: null, systematic mutation set, mutant is among the largest 5% of haploid deletion strains PMID:12089449
- YCF1: null, classical genetics, in biofilm mats; cell volumes are increased relative to wild type cells PMID:18557947
- YBL094C: null, systematic mutation set, mutant is among the largest 5% of haploid deletion strains PMID:12089449
- BET1: null, heterozygous diploid, systematic mutation set, mutant is among the largest 5% of heterozygous diploid deletion strains PMID:12089449
- SPT4: null, systematic mutation set, mutant is among the largest 5% of haploid deletion strains PMID:12089449
- SSK1: overexpression, classical genetics, see Table S7 for more details PMID:16455487
- KCS1: null, classical genetics PMID:11956213
- ROM2: null, homozygous diploid, large-scale survey, large cell size; moderate defect PMID:11452010
- FAA3: null, systematic mutation set, mutant is among the largest 5% of haploid deletion strains PMID:12089449
- RPT4: null, heterozygous diploid, systematic mutation set, mutant is among the largest 5% of heterozygous diploid deletion strains PMID:12089449
- CDC26: null, systematic mutation set, mutant is among the largest 5% of haploid deletion strains PMID:12089449
- MCM7: null, heterozygous diploid, systematic mutation set, mutant is among the largest 5% of heterozygous diploid deletion strains PMID:12089449
- MBP1: null, classical genetics, 20% increase in modal cell volume compared to wt PMID:15965243; overexpression, classical genetics, see Table S7 for more details PMID:16455487; null, homozygous diploid, 19.2% increase in cell volume based on forward light scatter PMID:34346754; 1 more
- BEM2: null, systematic mutation set, mutant is among the largest 5% of haploid deletion strains PMID:12089449; null, classical genetics, large increase in cell volume PMID:32528053
- ECM5: unspecified, classical genetics, up to four times greater than wild type cells PMID:9335584
- REF2: null, systematic mutation set, mutant is among the largest 5% of haploid deletion strains PMID:12089449
- SRB8: null, homozygous diploid, systematic mutation set, saturated glucose culture PMID:12477387
- YDR526C: null, heterozygous diploid, systematic mutation set, mutant is among the largest 5% of heterozygous diploid deletion strains PMID:12089449; null, heterozygous diploid, systematic mutation set, saturated glucose culture, dose-dependent PMID:12477387
- BUD32: null, homozygous diploid, large-scale survey, large cell size; weak defect PMID:11452010; null, systematic mutation set, mutant is among the largest 5% of haploid deletion strains PMID:12089449
- RSC1: null, systematic mutation set, mutant is among the largest 5% of haploid deletion strains PMID:12089449; null, homozygous diploid, systematic mutation set, saturated glucose culture PMID:12477387
- HFI1: null, systematic mutation set, mutant is among the largest 5% of haploid deletion strains PMID:12089449
- PPH22: overexpression, classical genetics, see Table S7 for more details PMID:16455487
- MOG1: null, systematic mutation set, mutant is among the largest 5% of haploid deletion strains PMID:12089449
- PIN4: null, systematic mutation set, mutant is among the largest 5% of haploid deletion strains PMID:12089449
- RHO1 (Rho family GTPase RHO1): conditional, classical genetics, elevated temperature (37°C), enlarged cells specific for rho1A but not rho1B group mutants PMID:11574532
- GSP1: null, heterozygous diploid, systematic mutation set, mutant is among the largest 5% of heterozygous diploid deletion strains PMID:12089449
- BUL1 (ubiquitin-ubiquitin ligase BUL1): null, systematic mutation set, mutant is among the largest 5% of haploid deletion strains PMID:12089449
- PDS1: overexpression, classical genetics, see Table S7 for more details PMID:16455487
- CIK1: null, systematic mutation set, mutant is among the largest 5% of haploid deletion strains PMID:12089449
- YPT11: overexpression, classical genetics, see Table S7 for more details PMID:16455487
- NPL6: null, systematic mutation set, mutant is among the largest 5% of haploid deletion strains PMID:12089449
- RPS21B: null, systematic mutation set, mutant is among the largest 5% of haploid deletion strains PMID:12089449
- ABP1: overexpression, classical genetics, elevated temperature (37°C), mother cells become enlarged, while buds do not PMID:3060468
- LSM6: null, systematic mutation set, mutant is among the largest 5% of haploid deletion strains PMID:12089449
- YDL032W: null, systematic mutation set, mutant is among the largest 5% of haploid deletion strains PMID:12089449
- GPM2: null, systematic mutation set, mutant is among the largest 5% of haploid deletion strains PMID:12089449
- CDC25: reduction of function, classical genetics PMID:16549685
- POR1: gain of function, classical genetics, pronounced increase in cell size relative to wt PMID:38290597; unspecified, classical genetics, increase in cell size relative to wt PMID:38290597
- DEF1: null, systematic mutation set, mutant is among the largest 5% of haploid deletion strains PMID:12089449
- OPI11: null, systematic mutation set, mutant is among the largest 5% of haploid deletion strains PMID:12089449
- STS1: conditional, classical genetics, elevated temperature (37°C) PMID:21075847
- YCR087C-A: null, systematic mutation set, mutant is among the largest 5% of haploid deletion strains PMID:12089449
- UPC2: overexpression, classical genetics, see Table S7 for more details PMID:16455487
- PDC2: null, heterozygous diploid, systematic mutation set, mutant is among the largest 5% of heterozygous diploid deletion strains PMID:12089449
- ECM33: null, systematic mutation set, mutant is among the largest 5% of haploid deletion strains PMID:12089449; null, homozygous diploid, Disruption of gene ECM33 in strain EC1118 results in enlarged cells PMID:34355770
- WHI3 (mRNA-binding protein WHI3): overexpression, classical genetics, YEP raffinose galactose PMID:11290704; overexpression, classical genetics PMID:23471970
- RPL15B: null, systematic mutation set, mutant is among the largest 5% of haploid deletion strains PMID:12089449
- CTR9: null, homozygous diploid, systematic mutation set, saturated glucose culture PMID:23234503
- YOP1: overexpression, classical genetics, accumulate huge swollen cells with aberrant shape PMID:11278413
- IDP1: null, homozygous diploid, systematic mutation set, saturated glucose culture PMID:12477387
- CDC24: conditional, classical genetics, elevated temperature (36°C), cell volume increased ~5X PMID:6371018
- WSC2 (Wsc2p): overexpression, classical genetics, see Table S7 for more details PMID:16455487
- ARP5: null, systematic mutation set, mutant is among the largest 5% of haploid deletion strains PMID:12089449
- TSR2: overexpression, classical genetics, see Table S7 for more details PMID:16455487
- CCW12: null, classical genetics, Cells larger in size at S/G2 and M phases with rounder cell shape PMID:34575807
- EAF1: null, systematic mutation set, mutant is among the largest 5% of haploid deletion strains PMID:12089449; null, classical genetics, cell size is 2-fold larger than wt cells PMID:33253187
- GIS2: null, systematic mutation set, mutant is among the largest 5% of haploid deletion strains PMID:12089449
- ZDS1: overexpression, classical genetics, mild effect PMID:8816439; overexpression, homozygous diploid, mild effect PMID:8816439
- TUB4: null, heterozygous diploid, systematic mutation set, mutant is among the largest 5% of heterozygous diploid deletion strains PMID:12089449
- CLN2: overexpression, classical genetics PMID:26310445
- RSC2: null, systematic mutation set, mutant is among the largest 5% of haploid deletion strains PMID:12089449
- PHM8: null, systematic mutation set, mutant is among the largest 5% of haploid deletion strains PMID:12089449
- GWT1: null, heterozygous diploid, systematic mutation set, mutant is among the largest 5% of heterozygous diploid deletion strains PMID:12089449
- NDC1: repressible, classical genetics PMID:16682526
- SHE1: overexpression, classical genetics, see Table S7 for more details PMID:16455487
- VPS69: null, systematic mutation set, mutant is among the largest 5% of haploid deletion strains PMID:12089449
- YDL129W: overexpression, classical genetics, see Table S7 for more details PMID:16455487
- CCR4: null, systematic mutation set, mutant is among the largest 5% of haploid deletion strains PMID:12089449; null, homozygous diploid, systematic mutation set, saturated glucose culture PMID:12477387
- CAP2: null, classical genetics PMID:2179733; null, systematic mutation set, mutant is among the largest 5% of haploid deletion strains PMID:12089449
- CCT7: reduction of function, classical genetics, enlarged and roughly double the size of wt cells PMID:34047865
- GIM5: null, classical genetics, cell volume more than double that of wild-type PMID:9463374; null, systematic mutation set, mutant is among the largest 5% of haploid deletion strains PMID:12089449
- KRE28: null, systematic mutation set, mutant is among the largest 5% of haploid deletion strains PMID:12089449
- GLR1 (glutathione-disulfide reductase GLR1): null, classical genetics, in biofilm mats; cell volumes are increased relative to wild type cells PMID:18557947
- CDC50 (aminophospholipid translocase regulatory protein CDC50): null, systematic mutation set, mutant is among the largest 5% of haploid deletion strains PMID:12089449
- BUD31: null, homozygous diploid, large-scale survey, large cell size; moderate defect PMID:11452010; null, systematic mutation set, mutant is among the largest 5% of haploid deletion strains PMID:12089449; null, classical genetics, 60% of cells have altered morphology; most 2- to 7-fold larger than wild-type cells PMID:15303280
- YIL054W: null, systematic mutation set, mutant is among the largest 5% of haploid deletion strains PMID:12089449
- CDC42: conditional, homozygous diploid, elevated temperature (36°C) PMID:2195038
- BIK1: overexpression, classical genetics, see Table S7 for more details PMID:16455487
- RNR4: null, systematic mutation set, mutant is among the largest 5% of haploid deletion strains PMID:12089449; null, classical genetics PMID:16285741
- SWI4: null, systematic mutation set, mutant is among the largest 5% of haploid deletion strains PMID:12089449
- CHC1: null, classical genetics PMID:27062026
- CDC40: null, systematic mutation set, mutant is among the largest 5% of haploid deletion strains PMID:12089449
- VAC7: null, homozygous diploid, large-scale survey, large cell size; weak defect PMID:11452010
- ALG13: null, heterozygous diploid, systematic mutation set, saturated glucose culture, dose-dependent PMID:12477387
- RVS161: null, systematic mutation set, mutant is among the largest 5% of haploid deletion strains PMID:12089449
- URA7: null, systematic mutation set, mutant is among the largest 5% of haploid deletion strains PMID:12089449
- YNL324W: null, systematic mutation set, mutant is among the largest 5% of haploid deletion strains PMID:12089449
- BUD22: null, systematic mutation set, mutant is among the largest 5% of haploid deletion strains PMID:12089449
- PRO1: null, homozygous diploid, large-scale survey, large cell size; moderate defect PMID:11452010; null, systematic mutation set, mutant is among the largest 5% of haploid deletion strains PMID:12089449
- PLC1: null, systematic mutation set, mutant is among the largest 5% of haploid deletion strains PMID:12089449
- MSS4: conditional, classical genetics, elevated temperature (38°C) PMID:9624177
- SHE4: null, systematic mutation set, mutant is among the largest 5% of haploid deletion strains PMID:12089449
- ACT1: conditional, classical genetics, semipermissive temperature (30°C) PMID:7812049; null, heterozygous diploid, systematic mutation set, mutant is among the largest 5% of heterozygous diploid deletion strains PMID:12089449
- GAL11: null, systematic mutation set, mutant is among the largest 5% of haploid deletion strains PMID:12089449
- HRR25: null, classical genetics, cells are enlarged and elongated PMID:1887218
- GZF3: overexpression, classical genetics, see Table S7 for more details PMID:16455487
- RAD5: null, systematic mutation set, mutant is among the largest 5% of haploid deletion strains PMID:12089449
- NDC80: overexpression, classical genetics, see Table S7 for more details PMID:16455487
- BDF1: null, systematic mutation set, mutant is among the largest 5% of haploid deletion strains PMID:12089449
- AKR1: null, systematic mutation set, mutant is among the largest 5% of haploid deletion strains PMID:12089449; null, homozygous diploid, systematic mutation set, saturated glucose culture PMID:12477387
- NOP56: overexpression, classical genetics PMID:15022016
- FAB1: null, systematic mutation set, mutant is among the largest 5% of haploid deletion strains PMID:12089449
- FIG4: null, systematic mutation set, mutant is among the largest 5% of haploid deletion strains PMID:12089449
- CDC10: null, systematic mutation set, mutant is among the largest 5% of haploid deletion strains PMID:12089449
- ICY1: overexpression, classical genetics, see Table S7 for more details PMID:16455487
- SLA2: null, homozygous diploid, elevated temperature (37°C), grow isotropically and become significantly larger than wildtype; 20% of cells are multinucleate by  PMID:8335689; null, systematic mutation set, mutant is among the largest 5% of haploid deletion strains PMID:12089449
- REG1: null, classical genetics PMID:8649403
- UBP3: null, systematic mutation set, mutant is among the largest 5% of haploid deletion strains PMID:12089449
- RPB7: null, heterozygous diploid, systematic mutation set, mutant is among the largest 5% of heterozygous diploid deletion strains PMID:12089449
- DBF2: null, systematic mutation set, mutant is among the largest 5% of haploid deletion strains PMID:12089449
- TCO89: null, systematic mutation set, mutant is among the largest 5% of haploid deletion strains PMID:12089449
- ECM9: null, homozygous diploid, systematic mutation set PMID:23234503; null, classical genetics, YPD | sorbitol (0.5M) PMID:39415825
- MRPL36: null, systematic mutation set, mutant is among the largest 5% of haploid deletion strains PMID:12089449
- MET7: null, systematic mutation set, mutant is among the largest 5% of haploid deletion strains PMID:12089449
- RPS12: null, systematic mutation set, mutant is among the largest 5% of haploid deletion strains PMID:12089449
- DPB3: null, systematic mutation set, mutant is among the largest 5% of haploid deletion strains PMID:12089449
- ECM19: unspecified, classical genetics, up to four times greater than wild type cells PMID:9335584
- YKL053W: null, systematic mutation set, mutant is among the largest 5% of haploid deletion strains PMID:12089449
- RHO4: null, systematic mutation set, mutant is among the largest 5% of haploid deletion strains PMID:12089449
- RAD2: overexpression, classical genetics, highly overexpressed (~100 copies/cell) PMID:20222011
- RPS4A (40S ribosomal protein eS4 RPS4A): null, systematic mutation set, mutant is among the largest 5% of haploid deletion strains PMID:12089449
- DIA2: null, systematic mutation set, mutant is among the largest 5% of haploid deletion strains PMID:12089449
- DEG1: null, systematic mutation set, mutant is among the largest 5% of haploid deletion strains PMID:12089449
- RPT2: null, heterozygous diploid, systematic mutation set, mutant is among the largest 5% of heterozygous diploid deletion strains PMID:12089449; null, heterozygous diploid, systematic mutation set, saturated glucose culture, dose-dependent PMID:12477387
- SSN3: null, systematic mutation set, mutant is among the largest 5% of haploid deletion strains PMID:12089449
- BEM4: null, systematic mutation set, mutant is among the largest 5% of haploid deletion strains PMID:12089449
- KCH1: null, systematic mutation set, mutant is among the largest 5% of haploid deletion strains PMID:12089449; null, homozygous diploid, systematic mutation set, saturated glucose culture PMID:12477387
- ARP8: null, systematic mutation set, mutant is among the largest 5% of haploid deletion strains PMID:12089449; null, classical genetics PMID:17724061
- AAC3: null, systematic mutation set, mutant is among the largest 5% of haploid deletion strains PMID:12089449
